CEBPZ (CCAAT enhancer binding protein zeta)
Homo sapiens, ChEA3, Enrichr query co-occurrence library

Content: the 300 genes that most often appear with the factor in gene lists submitted for enrichment analysis

Co-occurring genes (298):
DDX21 POLR1B EPRS1 NOP58 MRPS7 GTPBP4 NOP56 NCOA3 GNL3 WDR43 NUCLEOLIN NOLC1 POLR1G DHX15 DDX18 DKC1 DNTTIP2 MRPS12 BRIX1 HSPD1 RSL1D1 HSP90AA1 HSPA8 BHLHE40 TOP2A
RPF2 SSB LRIG1 CSE1L MPHOSPH10 HNRNPU NOL11 GNL2 RRS1 HEATR1 DDR2 NOC3L SMC4 XPO1 HSPA9 MCM3 SMC3 EIF6 HSPH1 SRSF2 PARP1 SRSF7 ABCE1 MYC NPM1
SRSF1 NIFK ESF1 TFRC MATR3 HSP90AB1 LYAR DEK BCLAF1 PCNA UTP4 AURKB DDX5 PAK1IP1 RRP12 HNRNPA2B1 EBNA1BP2 UTP18 KPNB1 SYNCRIP PDCD11 WDR12 NOP2 HSPA4 TSR1
NOL6 FBL PNN FTSJ3 HOOK2 RBM25 MSH6 CCT6A DDX10 NAT10 MCM6 NAA15 RAN CCT2 TOP1 WDR75 SET DNMT1 KTN1 SFPQ ETF1 RRP1B DNAJC2 SERBP1 MYBBP1A
WDR3 CHD1 TCP1 EGR1 MTHFD2 MAK16 LRPPRC RPS5 UTP20 HNRNPAB DIMT1 SF3B1 MAT2A KRR1 HSP90B1 EIF3E DHX9 RUVBL1 RPS6 SRSF3 EIF5B TRA2B MCM7 HMGB2 YBX1
EIF4A1 DNAJA1 DDX46 EIF4A3 CDK1 PUM3 INSL6 ILF2 PRPF40A C1QBP KPNA2 DDX1 USP1 IARS1 NIP7 POLR1C CCT3 SMARCA5 NOP16 HSPE1 NAP1L1 RRP15 MRTO4 SLC25A21 EIF2S1
HNRNPK EIF3B EIF5 NSUN2 BYSL HNRNPA1 TRAF3 ZC3H15 FEN1 SPPL2B LUC7L3 BMS1 MTREX CCT8 RBM39 PABPC1 MCM4 GSPT1 PWP1 G3BP1 PAICS CCT7 HNRNPC RPL5 DDX3X
EIF2S2 GARS1 PA2G4 RBM28 RPS24 PSMA7 CCNB1 JUN CCT4 HNRNPR RPLP0 RSL24D1 U2SURP XRCC5 GRWD1 RANBP2 CDC5L DDX24 HDAC2 CBX3 LTV1 RPS2 EXOSC9 CISD2 RRP9
MDN1 DDX39A RPL4 HOOK1 CTDSP2 PNO1 HNRNPH1 HSPA5 PRNP DDIT4 EIF4A2 GAPDH NUP153 RPL3 UTP14A TOP2B HNRNPD RRM2 TCERG1 TPR IPO7 RUVBL2 LDHA SUZ12 CNBP
PNPT1 BAZ1A DARS1 SMARCC1 HIF1A SDAD1 BZW2 NOL10 DIS3 TARS1 HNRNPM DDX56 CDC20 PTGES3 GEMIN5 COLEC11 CCT5 SNRPD2 GNPDA1 AMD1 DDX27 CYCS WDR74 CCNA2 EEF1A1
EEF2 PSIP1 CTPS1 PXDN AARS1 WDR36 RPL7 CACYBP DDX47 LARS1 NASP METAP2 RANBP1 EIF4G1 POLR2B RPS25 PPA1 NSA2 GMPS DHX36 MCM5 PSMD12 ABCF1 PRMT1 PUS7
NOL8 NAA50 HMGCS1 TFAM RBBP8 MTHFD1 GART HMGB1 KIF5B SRSF6 PHB2 EIF3D SRPK1 PPIG RPL12 NOP14 RPL23 RPS18 LMNB1 EIF4G2 FUBP1 PRDX1 NUP88
